Disease: amyotrophic lateral sclerosis type 1
Species: Xenopus laevis
Database: Alliance of Genome Resources disease annotations
Description: An amyotrophic lateral sclerosis that has material basis in mutation in the SOD1 gene on chromosome 21. The most common type of familial ALS.
Identifier: DOID:0060193
Synonyms: ALS1; amyotrophic lateral sclerosis 1; FALS
Parent terms: is a autosomal dominant disease; is a autosomal recessive disease; is a amyotrophic lateral sclerosis
Evidence codes: IEA electronic annotation

Associated genes (8):
- dctn1.L (dynactin subunit 1 L homeolog): implicated via orthology, IEA based on DCTN1 (Hsa)
- dctn1.S (dynactin subunit 1 S homeolog): implicated via orthology, IEA based on DCTN1 (Hsa)
- nefh.L (neurofilament heavy chain L homeolog): implicated via orthology, IEA based on NEFH (Hsa)
- nefh.S (neurofilament heavy chain S homeolog): implicated via orthology, IEA based on NEFH (Hsa)
- prph.L (peripherin L homeolog): implicated via orthology, IEA based on PRPH (Hsa)
- prph.S (peripherin S homeolog): implicated via orthology, IEA based on PRPH (Hsa)
- sod1.L (superoxide dismutase 1 L homeolog): implicated via orthology, IEA based on SOD1 (Hsa)
- sod1.S (superoxide dismutase 1 S homeolog): implicated via orthology, IEA based on SOD1 (Hsa)
